ANANDAMIDE
Homo sapiens, DGIdb

Targets (16):
- ALDH1A1 (aldehyde dehydrogenase 1 family member A1): DTC
- FAAH (fatty acid amide hydrolase): DTC
- KCNK9 (potassium two pore domain channel subfamily K member 9): inhibitor; GuideToPharmacology
- TRPV1 (transient receptor potential cation channel subfamily V member 1): activator; GuideToPharmacology
- KCNK3 (potassium two pore domain channel subfamily K member 3): blocker; GuideToPharmacology
- GLRA1 (glycine receptor alpha 1): modulator; GuideToPharmacology
- GPR18 (G protein-coupled receptor 18): agonist; GuideToPharmacology
- CNR1 (cannabinoid receptor 1): agonist; GuideToPharmacology
- TRPM8 (transient receptor potential cation channel subfamily M member 8): blocker; GuideToPharmacology
- CACNA1I (calcium voltage-gated channel subunit alpha1 I): blocker; GuideToPharmacology
- CACNA1G (calcium voltage-gated channel subunit alpha1 G): blocker; GuideToPharmacology
- VDR (vitamin D receptor): DTC
- KCNA2 (potassium voltage-gated channel subfamily A member 2): blocker; GuideToPharmacology
- GPR55 (G protein-coupled receptor 55): agonist; GuideToPharmacology
- CACNA1H (calcium voltage-gated channel subunit alpha1 H): blocker; GuideToPharmacology
- CNR2 (cannabinoid receptor 2): agonist; GuideToPharmacology
